# anterior hypothalamic nucleus

Organism: Mus musculus
Source: Alliance of Genome Resources curated wild-type expression
Aspect: anatomical structure

Genes expressed here (7):
- Mirlet7d (microRNA let7d): (TS27, RNA in situ) PMID:31653921; (TS24, RNA in situ) PMID:31653921
- Sim1 (single-minded family bHLH transcription factor 1): (TS24, RNA in situ) PMID:8812055
- Dmrtb1 (DMRT-like family B with proline-rich C-terminal, 1): (TS26, RNA in situ) PMID:41630050
- Cited1 (Cbp/p300-interacting transactivator with Glu/Asp-rich carboxy-terminal domain 1): (TS27, RNA in situ) PMID:17047318; (TS28, RNA in situ) PMID:17047318
- Fos (Fos proto-oncogene, AP-1 transcription factor subunit): (TS26, immunohistochemistry) PMID:33504846; (TS27, immunohistochemistry) PMID:33504846
- Ndn (necdin, MAGE family member): (TS28, immunohistochemistry) PMID:10965153
- Sim2 (single-minded family bHLH transcription factor 2): (TS24, RNA in situ) PMID:8812055

Identifier: EMAPA:37409
Parent terms: is a hypothalamic nucleus
